Gene set: EPHA2 forward signaling
Species: Homo sapiens
Database: Harmonizome dataset PID Pathways
Link: http://public.ndexbio.org/#/network/fb172ba9-6191-11e5-8ac5-06603eb7f303
Set type: pathway
Association: protein-pathway associations from curated pathways
Measurement: association by literature curation

Genes (17):
GRB2, INPPL1, CBL, PIK3CA, SRC, VAV3, PAK1, ARHGAP35, RHOA, RAC1, EFNA1, VAV2, BCAR1, PIK3R1, TIAM1, EPHA2, ACP1
